# protein stabilization

Organism: Homo sapiens
Source: Gene Ontology annotations
Aspect: biological process
Evidence codes: EXP inferred from experiment; IBA biological aspect of ancestor; IDA direct assay; IEA electronic annotation; IEP expression pattern; IGI genetic interaction; IMP mutant phenotype; IPI physical interaction; ISS sequence or structural similarity; NAS non-traceable author statement; TAS traceable author statement

Any process involved in maintaining the structure and integrity of a protein and preventing it from degradation or aggregation.

Genes annotated directly (201):
- USP19: involved in, IMP (has input MARCHF6) PMID:25088257
- PHB2: involved in, IMP (has input OPA1; has input HAX1) PMID:17008324; IDA PMID:18339324
- UXT: involved in, NAS PMID:29662061; NAS PMID:31738558
- CHEK2: involved in, IDA (has input E2F1) PMID:12717439; IDA PMID:18833288
- PPIB: involved in, IMP (has input CRTAP; has input P3H1) PMID:20089953
- GTPBP4: involved in, IDA PMID:17210637
- HERC2: involved in, EXP PMID:39565083
- PTEN (phosphatase and tensin homolog): involved in, IDA PMID:20123964
- TSPAN1 (tetraspanin 1): involved in, IDA (has input SLC19A2; occurs in epithelial cell; occurs in intestine) PMID:21836059
- RPAP3: involved in, NAS PMID:29662061; NAS PMID:29844425; NAS PMID:31738558
- MUL1: involved in, IMP (has input DNM1L) PMID:19407830; IBA
- ZNF207: involved in, IMP PMID:24462186; IMP PMID:24462187
- STK4: acts upstream of or within, IDA PMID:19962960 | involved in, IEA
- EGLN3: involved in, IDA PMID:40281343
- STK3 (serine/threonine kinase 3): acts upstream of or within, IMP PMID:22292086
- PML: involved in, IDA PMID:12773567
- TRIM44: involved in, IDA (has input MAVS) PMID:23460740; IBA
- CDKN2A: involved in, IDA PMID:10360174; IMP (has input PINK1) PMID:25217637; IDA PMID:9529249
- CBLB: involved in, IDA PMID:40101708; IEA
- PER3: involved in, IMP PMID:26903630
- TMC8: involved in, IMP PMID:32917726
- SYVN1: involved in, IMP (has input SEL1L) PMID:21454652; IEA
- SAV1 (salvador family WW domain containing protein 1): acts upstream of or within, IDA PMID:22292086
- SPAG1: involved in, NAS PMID:29844425
- TESC: involved in, IDA PMID:18321853
- APOA2: involved in, IDA PMID:20495215
- PPP1R10: involved in, IDA PMID:30158517
- USP7: involved in, IMP (has input UniProtKB:Q9WV66) PMID:18410486; IDA PMID:21258371; IDA (part of protein deubiquitination) PMID:25172512; IDA (part of negative regulation of TORC1 signaling) PMID:35216969
- PFN1: involved in, IDA (has input HTT; has input AR) PMID:18573880
- FYRD1: involved in, IMP PMID:17110379
- CSN3: involved in, IDA (has input CSN2) PMID:7979373; IBA
- RPL23: involved in, IMP PMID:19160485
- TYROBP (transmembrane immune signaling adaptor TYROBP): involved in, IMP PMID:23715743; IDA PMID:25957402
- ATM: involved in, IDA (part of DNA damage response) PMID:19412162
- TAF1: involved in, IDA (has input MDM2) PMID:17237821
- USP9X (ubiquitin specific peptidase 9 X-linked): involved in, IMP (has input UniProtKB:Q9WV66) PMID:18410486; IMP PMID:33378666
- URI1: involved in, NAS PMID:29662061; NAS PMID:31738558
- BAG5 (BAG cochaperone 5): involved in, IDA (has input ATXN3) PMID:25006867; IBA
- MTMR9: involved in, IDA (has input MTMR8) PMID:22647598
- GRN: involved in, IMP PMID:28453791
- OTUD3: acts upstream of or within, IDA PMID:26280536; IMP PMID:26280536 | involved in, IDA (part of cellular response to nutrient levels) PMID:35675826; IBA
- A1CF: involved in, IDA PMID:12881431
- SEC16A (SEC16 homolog A, endoplasmic reticulum export factor): involved in, IMP PMID:29300766
- DBR1 (debranching RNA lariats 1): involved in, EXP PMID:37507019
- MORC3: acts upstream of or within, IDA PMID:17332504
- IP6K2: acts upstream of or within, IDA (has input PRKDC; has input ATM) PMID:24657168; IMP (has input PRKDC; has input ATM) PMID:24657168
- COA8: involved in, IDA PMID:30552096
- WNT10B: involved in, IDA PMID:10937998
- ATP1B3 (ATPase Na+/K+ transporting subunit beta 3): involved in, IDA (has input ATP1A1; has input ATP1A2; has input ATP1A3) PMID:10636900
- APOA1: involved in, IDA PMID:17655203; IDA PMID:20495215
- CCT3: involved in, IMP (has input WRAP53; causally upstream of positive regulation of telomere maintenance via telomerase) PMID:25467444
- GPIHBP1: involved in, IDA (has input LPL) PMID:29899144; ISS
- STX12: involved in, IDA PMID:15469992
- CRYAB: involved in, IMP PMID:12235146
- PLPP3: involved in, IDA PMID:20123964; IEA
- MYCNOS (MYCN opposite strand): involved in, IMP PMID:24391509
- TTI1: acts upstream of or within, IDA (has input PRKDC; has input ATM) PMID:24657168; IMP (has input PRKDC; has input ATM) PMID:24657168 | involved in, NAS PMID:20810650
- EPHA4: involved in, IGI with EFNA1 (has input APP) PMID:24217950
- LAMP1: involved in, ISS (has input ABCB9); IEA
- PRKN: involved in, IMP PMID:19229105
- TRIM37: involved in, IDA PMID:28724525
- PAQR4 (progestin and adipoQ receptor family member 4): involved in, IDA PMID:38961186; IEA
- PDCD10 (programmed cell death 10): involved in, IMP (has input STK24) PMID:20332113; IMP (has input STK25) PMID:22652780
- COG3 (component of oligomeric golgi complex 3): involved in, IMP PMID:16420527
- CCT5: involved in, IMP (has input WRAP53; causally upstream of positive regulation of telomere maintenance via telomerase) PMID:25467444
- CEP63: involved in, IDA PMID:35989368
- DSG1: involved in, IDA PMID:7983064
- LAMP2: involved in, ISS (has input ABCB9); IEA
- UFL1: involved in, IDA (part of DNA damage response) PMID:32807901; IDA (part of negative regulation of T cell mediated immune response to tumor cell; part of negative regulation of T cell activation) PMID:38377992
- MAPK8IP3: involved in, IMP (has input BIRC2) PMID:33022230
- PIH1D2: involved in, NAS PMID:29844425
- HIP1R: involved in, IDA (has input EGFR; positively regulates epidermal growth factor receptor signaling pathway; has input PDGFRB; positively regulates platelet-derived growth factor receptor-beta signaling pathway) PMID:14732715; IEA
- BAG2 (BAG cochaperone 2): involved in, IDA (has input CFTR) PMID:16207813; IDA (has input PINK1) PMID:24383081; IDA (has input ATXN3) PMID:25006867; IBA
- MSX1: involved in, IDA PMID:15705871
- PARK7: acts upstream of, IMP (has input NFE2L2) PMID:17015834 | involved in, IMP PMID:17015834; IMP PMID:19229105; IDA (has input RACK1) PMID:24947010; IEA
- PRKCD: involved in, NAS PMID:16611985
- DNAJA3: involved in, IDA PMID:11927590
- H1-5 (H1.5 linker histone, cluster member): involved in, IMP (has input SIRT1) PMID:22956909
- CLU: involved in, IDA PMID:11123922; IDA PMID:12176985
- HCFC1: involved in, IDA PMID:21285374
- USP27X: involved in, IDA PMID:31534008; ISS; IEA
- CBL: involved in, IDA PMID:40101708; IEA
- WIZ: involved in, IMP (has input EHMT2) PMID:16702210
- USP33: involved in, IMP PMID:23486064
- AKT2: involved in, IMP PMID:23444369
- SMAD7: involved in, IDA PMID:18593713
- VHL: involved in, NAS PMID:12169691
- HSPA1B: involved in, TAS PMID:24252804; IEA
- PDRG1: involved in, NAS PMID:29662061; NAS PMID:31738558; NAS PMID:34761191
- ATP1B1: involved in, IDA (has input ATP1A1; has input ATP1A2; has input ATP1A3) PMID:10636900; ISS; IEA
- BAG3: involved in, IDA (has input HSPB8) PMID:18006506; IBA; IEA
- SEL1L: involved in, TAS (has input SYVN1) PMID:23710284
- GET1: involved in, IDA PMID:31417168; IDA PMID:32187542
- COG7: involved in, IMP PMID:16420527; IMP PMID:16510524
- TTI2: involved in, NAS PMID:20810650
- HPS4: involved in, IPI with HPS1 PMID:12663659
- PIN1: involved in, IDA (has input CTNNB1) PMID:11533658; ISS (has input CTNNB1; part of neuron differentiation); IEA
- USP2 (ubiquitin specific peptidase 2): involved in, IDA PMID:17290220; IMP PMID:19838211
- HAPSTR2: involved in, IMP PMID:36631436
- AHSP: involved in, IEA; IBA
- USP13: acts upstream of or within, IDA PMID:26280536; IMP PMID:26280536 | involved in, IDA PMID:21659512
- RUVBL2: involved in, NAS PMID:29662061; NAS PMID:29844425; NAS PMID:31738558
- PHB1: involved in, IMP (has input OPA1) PMID:17008324; IDA PMID:18339324
- DSP (desmoplakin): involved in, IMP PMID:17475244; ISS; IEA
- PPARGC1A: involved in, TAS PMID:14636573
- IRGM: involved in, IMP (happens during protein K63-linked ubiquitination; has input ULK1) PMID:25891078
- HSPD1: involved in, IMP PMID:18086682; ISS
- NOP53: involved in, IMP PMID:15355975
- PFDN5: involved in, NAS PMID:34761191
- CCNH: involved in, IMP PMID:23393140
- DNAAF10: involved in, NAS PMID:31738558
- SAXO1: involved in, IDA PMID:25673876
- EFNA1: involved in, IGI with EPHA4 (has input APP) PMID:24217950
- PIM2 (Pim-2 proto-oncogene, serine/threonine kinase): involved in, IMP PMID:20307683; ISS; IEA
- CALR: involved in, TAS PMID:10581245; IDA PMID:17563366; ISS; IEA
- CCT7 (chaperonin containing TCP1 subunit 7): involved in, IMP (has input WRAP53; causally upstream of positive regulation of telomere maintenance via telomerase) PMID:25467444; IEA
- TSC1: involved in, IDA PMID:11175345; IMP PMID:29127155
- GBA3: involved in, IDA PMID:26193330
- SOX4: involved in, IMP PMID:17875931; IEA
- CTNND1: involved in, IMP PMID:14610055
- RTN4: involved in, IMP (has input ERBB3; has input ERBB4; has input RNF41) PMID:27353365; IEA
- MDM4 (MDM4 regulator of p53): involved in, IEP PMID:10608892; IBA
- ASDURF: involved in, NAS PMID:31738558
- CCT2: involved in, IMP (has input WRAP53; causally upstream of positive regulation of telomere maintenance via telomerase) PMID:25467444; IEA
- PEX19: involved in, IDA (has input SLC25A17; has input PEX11B; has input PXMP4) PMID:14709540; IDA (has input ABCD3) PMID:16344115
- TAF9: involved in, IDA PMID:15899866
- RASSF1: involved in, IDA PMID:18566590
- MIR101-1: involved in, IDA (has input NFE2L2) PMID:24844779
- DSC3: involved in, IDA PMID:7983064
- IGF1: involved in, IMP (part of articular chondrocyte) PMID:9564845
- PFN2: involved in, IDA (has input HTT; has input AR) PMID:18573880
- PPP1CA: involved in, IDA PMID:30158517
- AFM: involved in, IDA PMID:26902720
- TMEM88: involved in, IGI with UniProtKB:P51141, DVL3 PMID:26359454
- NAA30: involved in, IDA PMID:37891180
- CSNK2A1: involved in, IDA PMID:22184066
- PIK3R1: involved in, IDA PMID:20348923
- WDR81: involved in, IMP PMID:26783301
- P3H1: involved in, IMP (has input CRTAP) PMID:19846465; IMP (has input CRTAP) PMID:22615817
- MT3: involved in, IDA (has participant UniProtKB:Q61221; occurs in endothelial cell; occurs in cerebral cortex) PMID:18295594
- SOX17: involved in, IMP PMID:17875931
- CRYAA (crystallin alpha A): involved in, IMP PMID:12235146
- PYURF: involved in, IDA (occurs in mitochondrion) PMID:35614220
- STXBP4: involved in, IMP (has input TP63) PMID:19451233
- TELO2: acts upstream of or within, IDA (has input PRKDC; has input ATM) PMID:24657168 | involved in, NAS PMID:20810650; IMP (has input MTOR) PMID:24036451; IMP PMID:24036451; IEA
- PINK1: involved in, IMP PMID:19229105; IEA
- PIH1D1: involved in, NAS PMID:29662061; NAS PMID:31738558
- AAK1: involved in, IDA PMID:21464124
- SUMO1 (small ubiquitin like modifier 1): involved in, IDA (has input RPS3) PMID:21968017
- ATP1B2: involved in, IDA (has input ATP1A1; has input ATP1A2; has input ATP1A3) PMID:10636900
- DVL3: involved in, IGI with TMEM88 PMID:26359454
- HSPA1A: involved in, IDA PMID:21909508; TAS (has input SNCA) PMID:24252804; IEA
- WFS1: involved in, IDA (has input SYVN1) PMID:20160352; IMP PMID:23035048; TAS (has input SYVN1) PMID:23710284; ISS (has input UniProtKB:Q9DBY1); 1 more
- POLR2E: involved in, NAS PMID:31738558
- CDK7: involved in, IMP PMID:23393140
- PDCL3: involved in, IMP PMID:26059764
- CCT6A: involved in, IMP (has input WRAP53; causally upstream of positive regulation of telomere maintenance via telomerase) PMID:25467444
- DVL1: involved in, IDA (has input LRRK2) PMID:19625296; IEA
- ZSWIM7 (zinc finger SWIM-type containing 7): involved in, IMP PMID:21965664
- HOXB-AS3: involved in, IMP PMID:34457052
- ANK2: involved in, ISS (has input UniProtKB:P70414; occurs in cardiac muscle cell) PMID:17178715
- VBP1: involved in, NAS PMID:34761191
- TRIM39: involved in, IMP PMID:23213251; IMP PMID:26363554; IBA
- FLOT2: involved in, IMP (has input FLOT1) PMID:24612608
- TCP1 (t-complex 1): involved in, IMP (has input WRAP53; causally upstream of positive regulation of telomere maintenance via telomerase) PMID:25467444
- HIP1: involved in, IDA (has input EGFR; positively regulates epidermal growth factor receptor signaling pathway; has input PDGFRB; positively regulates platelet-derived growth factor receptor-beta signaling pathway) PMID:14732715; IEA
- SWSAP1: involved in, IMP PMID:21965664
- HYPK: involved in, IDA PMID:17947297; IBA
- CCT4: involved in, IMP (has input WRAP53; causally upstream of positive regulation of telomere maintenance via telomerase) PMID:25467444
- RAB21 (RAB21, member RAS oncogene family): involved in, IMP PMID:31455601
- MCM8: involved in, IMP (has input MCM9) PMID:23401855; IMP (has input MCM9) PMID:26215093
- RASSF2: involved in, IMP (has input STK3) PMID:19525978
- CCT8: involved in, IMP (has input WRAP53; causally upstream of positive regulation of telomere maintenance via telomerase) PMID:25467444
- CFP: involved in, IDA (has input CFB) PMID:16301317; IDA (has input CFB) PMID:9748277
- FBXW7: involved in, ISS (has input EGFR; part of positive regulation of epidermal growth factor receptor signaling pathway)
- MTOR: involved in, ISS (part of TORC2 signaling; part of negative regulation of insulin receptor signaling pathway)
- CAMLG: involved in, IMP PMID:20553626; IDA PMID:32187542
- PYHIN1: involved in, IMP (has input TP53) PMID:16479015
- PEX6: involved in, IMP PMID:8670792
- PAK4 (p21 (RAC1) activated kinase 4): involved in, IMP (has input RHOU) PMID:26598620
- TAF9B: involved in, IDA PMID:15899866
- STUB1: involved in, IDA PMID:24043303
- NCLN: involved in, IMP (has input NOMO2; has input TMEM147) PMID:20538592
- TMC6: involved in, IMP PMID:32917726
- PFDN2: involved in, NAS PMID:29662061; NAS PMID:31738558; NAS PMID:34761191
- MARCHF7: involved in, IMP (has input MDM2) PMID:29295817
- DNAAF2: involved in, NAS PMID:29844425
- PRKRA (protein activator of interferon induced protein kinase EIF2AK2): involved in, IMP (has input DICER1) PMID:16424907
- CPN2: involved in, NAS PMID:2378615
- NAPG: involved in, NAS PMID:11278501
- PFDN6: involved in, NAS PMID:29662061; NAS PMID:31738558; NAS PMID:34761191
- PFDN1: involved in, NAS PMID:34761191
- GNAQ: involved in, IMP PMID:20399743
- CRTAP: involved in, IMP (has input P3H1) PMID:19846465
- PTGES3: involved in, IMP PMID:10543959; IMP PMID:10811660
- FLNA: involved in, IMP PMID:18322202
- PARVA: involved in, TAS (has input ILK) PMID:30254023
- HSP90AA1: involved in, IMP PMID:27353360; IBA
- RUVBL1: involved in, NAS PMID:29662061; NAS PMID:29844425; NAS PMID:31738558
- UBE2B: involved in, IMP (has input CTNNB1) PMID:18339854
- NLK: involved in, IDA PMID:25512613

Genes annotated directly: involved in, ISS; IEA (9):
- GLMP (glycosylated lysosomal membrane protein)
- EP300 (EP300 lysine acetyltransferase)
- MFSD1 (major facilitator superfamily domain containing 1)
- BAG6 (BAG cochaperone 6)
- TNIP2 (TNFAIP3 interacting protein 2)
- RABL3 (RAB, member of RAS oncogene family like 3)
- USP36 (ubiquitin specific peptidase 36)
- CBX4 (chromobox 4)
- CREB1 (cAMP responsive element binding protein 1)

Genes annotated directly: involved in, ISS (9):
- C10orf90 (chromosome 10 open reading frame 90)
- CD74 (CD74 molecule)
- CHP1 (calcineurin like EF-hand protein 1)
- CREBL2 (cAMP responsive element binding protein like 2)
- GAPDH (glyceraldehyde-3-phosphate dehydrogenase)
- IFT46 (intraflagellar transport 46)
- TBL1X (transducin beta like 1 X-linked)
- USP29 (ubiquitin specific peptidase 29)
- ZBED3 (zinc finger BED-type containing 3)

Genes annotated directly: involved in, IBA (10):
- HSP90AB4P (heat shock protein 90 alpha family class B member 4, pseudogene)
- HSP90AA2P (heat shock protein 90 alpha family class A member 2, pseudogene)
- BAG1 (BAG cochaperone 1)
- GPS1 (G protein pathway suppressor 1)
- BAG4 (BAG cochaperone 4)
- HSP90AB2P (heat shock protein 90 alpha family class B member 2, pseudogene)
- CDC37 (cell division cycle 37, HSP90 cochaperone)
- HSP90AB3P (heat shock protein 90 alpha family class B member 3, pseudogene)
- CDC37L1 (cell division cycle 37 like 1, HSP90 cochaperone)
- HSP90AB1 (heat shock protein 90 alpha family class B member 1)

Genes annotated directly: involved in, IEA (5):
HSPB1, PIM1, SMAD3, SPPL2C, TUBA1A

Complexes and other annotated entities (9):
- R2SD co-chaperone complex: involved in, NAS PMID:29844425
- Prefoldin co-chaperone complex: involved in, NAS PMID:34761191
- R2TP core co-chaperone complex: involved in, NAS PMID:29662061
- R2T co-chaperone complex: involved in, NAS PMID:29844425
- TTT complex: involved in, NAS PMID:20810650
- Prohibitin complex: involved in, IDA PMID:18339324
- Prefoldin co-chaperone complex, URI1 variant: involved in, NAS PMID:29662061
- R2SP co-chaperone complex: involved in, NAS PMID:29844425
- PAQosome co-chaperone complex: involved in, NAS PMID:31738558

Identifier: GO:0050821
Synonyms: positive regulation of protein stability; protein stabilisation
Parent terms: is a regulation of protein stability
